# nuclear division variant

Organism: Caenorhabditis elegans
Source: WormEnrichr library Phenotype GeneRIF Predicted zscore
Set type: genes predicted for the term from their co-expression with genes already linked to it

Genes (200):
pqn-59, swsn-6, efl-1, cdt-2, cdc-5L, cyk-4, pash-1, let-99, ubq-1, Y119C1A.1, npp-5, hat-1, exo-3, syf-3, zyg-9, ccep-97, sumv-1, ulp-2, imb-2, D1044.6, apc-1, rif-1.1, isw-1, aspm-1, npp-6,
nefr-1, pole-1, spd-1, div-1, C49F5.6, pcn-1, kle-2, npp-15, citk-2, crn-1, sas-1, him-10, mes-4, rha-1, C50F2.2, nop-1, ctf-4, meg-4, gsox-1, F12F6.1, ergo-1, orc-5, bub-3, mat-1, pri-1,
egg-5, lex-1, ung-1, smc-6, msh-6, lin-35, F54E12.2, plk-1, npp-10, cdl-1, morc-1, egg-4, mcm-5, glp-1, ubr-5, F33E11.3, npp-21, skp-1, rga-3, rnr-1, bltp-2, ztf-20, npp-3, spd-2, lin-5,
fzy-1, nemp-1, sftb-1, him-1, wdr-5.3, mcm-4, smc-3, drsh-1, zen-4, top-2, tim-1, mcm-2, par-3, klp-19, mre-11, fcd-2, tba-2, spd-5, pola-1, scc-1, mcm-3, hrde-1, rcor-1, spdl-1, gpr-2,
lin-54, T05F1.2, emb-5, mut-7, hcp-1, rsa-2, ced-9, glh-3, capg-1, nasp-2, mel-28, swsn-7, ndc-80, hira-1, rod-1, citk-1, scc-3, ani-1, pig-1, hcf-1, mcm-10, F40F8.11, smrd-1, klp-15, memi-2,
unc-59, smgl-2, smc-4, T19H12.2, act-2, dut-1, capg-2, snpc-4, npp-14, hcp-2, unc-71, mcm-7, T07C4.3, aptf-3, bmk-1, hsr-9, Y24F12A.1, set-21, asfl-1, athp-1, klp-18, dsh-2, mcm-6, dscc-1, ints-7,
ect-2, icp-1, npp-8, brc-1, mus-101, hcp-6, dna-2, swsn-2.2, C50B6.3, hrpf-2, swsn-9, dnsn-1, apr-1, brf-1, sdc-1, mip-2, T24D1.2, srrt-1, hcp-4, pold-1, F56C9.6, gon-4, mbtr-1, tbb-1, cdk-1,
tba-1, orc-4, wago-1, wapl-1, cec-6, ifet-1, mlh-1, memi-1, F59E12.1, rae-1, W04A8.6, dpl-1, zyg-12, Y53F4B.9, orc-1, nmy-2, rpa-1, wee-1.3, him-17, dsb-2, C08F8.3, phf-10, sin-3, ari-1.4, spt-16
